# UUCCUCA

Organism: Homo sapiens
Source: miEAA, miRBase Seed family mature

microRNAs (1):
- hsa-miR-670-3p
